# abnormal heart ventricle morphology

Organism: Mus musculus
Source: Mouse Genome Informatics, Mammalian Phenotype annotations of single-gene genotypes
Further genes annotated only to more specific terms: 794

any structural anomaly of one or both of the two lower chambers of the heart

Genes whose perturbation gives this phenotype (91):
- Abl1 (Abl proto-oncogene 1, non-receptor tyrosine kinase): Abl1<tm1Goff>/Abl1<tm1Goff> PMID:20080568; Abl1<tm1Mlg>/Abl1<tm1Mlg> PMID:20080568
- Adam19 (ADAM metallopeptidase domain 19): Adam19<Gt(Betageo)1Bbl>/Adam19<Gt(Betageo)1Bbl> PMID:14673146
- Anks6 (ankyrin repeat and sterile alpha motif domain containing 6): Anks6<tm1d(KOMP)Wtsi>/Anks6<tm1d(KOMP)Wtsi> PMID:32886109
- cab (cardiac abnormality): cab/cab PMID:478289
- Casp8 (caspase 8): Casp8<tm1Yuan>/Casp8<tm1Yuan> PMID:9729047
- Cdk13 (cyclin dependent kinase 13): Cdk13<tm1d(EUCOMM)Hmgu>/Cdk13<tm1d(EUCOMM)Hmgu> PMID:31440507
- Chchd10 (coiled-coil-helix-coiled-coil-helix domain containing 10): Chchd10<em5Lutzy>/Chchd10<em5Lutzy> PMID:29112723
- Chd4 (chromodomain helicase DNA binding protein 4): Chd4<em1Flc>/Chd4<em1Flc> PMID:37254794
- Cited2 (Cbp/p300-interacting transactivator, with Glu/Asp-rich carboxy-terminal domain, 2): Cited2<tm1Bha>/Cited2<tm1Bha> PMID:15475956; Cited2<tm1Bha>/Cited2<tm1Bha> PMID:23082118
- Clu (clusterin): Clu<tm1Jakh>/Clu<tm1Jakh> PMID:11067863
- Crk (Crk proto-oncogene, adaptor protein): Crk<tm1.1Cur>/Crk<tm1.1Cur> PMID:16880535
- Csrp3 (cysteine and glycine-rich protein 3): Csrp3<tm1.1Rkn>/Csrp3<tm1.1Rkn> PMID:20044516
- Cxadr (coxsackie virus and adenovirus receptor): Cxadr<tm1Dvst>/Cxadr<tm1Dvst> PMID:16079292
- Daam1 (dishevelled associated activator of morphogenesis 1): Daam1<Gt(RRT390)Byg>/Daam1<Gt(RRT390)Byg> PMID:21177343
- Dll4 (delta like canonical Notch ligand 4): Dll4<tm1Jrt>/Dll4<tm1Jrt> PMID:15466159
- Dsg2 (desmoglein 2): Dsg2<em1Spin>/Dsg2<em1Spin> PMID:36268721
- Ednra (endothelin receptor type A): Ednra<tm2.1Hku>/Ednra<tm5Hku> PMID:20929948
- Efnb2 (ephrin B2): Efnb2<tm1And>/Efnb2<tm1And> PMID:17336907
- Egln1 (egl-9 family hypoxia-inducible factor 1): Egln1<tm1Fong>/Egln1<tm1Fong> PMID:16966370
- Fgf16 (fibroblast growth factor 16): Fgf16<tm1Paca>/Y PMID:18565327
- Fgfr2 (fibroblast growth factor receptor 2): Fgfr2<tm3Dsn>/Fgfr2<tm3Dsn> PMID:16687131
- Foxh1 (forkhead box H1): Foxh1<tm1Jlw>/Foxh1<tm1Jlw> PMID:15363409
- Gata4 (GATA binding protein 4): Gata4<tm1Sho>/Gata4<tm1Sho> PMID:11297508; Gata4<tm1.1Jmol>/Gata4<tm1.1Jmol> PMID:21746915
- Gbe1 (1,4-alpha-glucan branching enzyme 1): Gbe1<m1Yty>/Gbe1<m1Yty> PMID:21075835
- Gja1 (gap junction protein, alpha 1): Gja1<tm2(Gjb1)Kwi>/Gja1<tm2(Gjb1)Kwi> PMID:10996788
- Greb1l (growth regulation by estrogen in breast cancer-like): Greb1l<em1Cjea>/Greb1l<em1Cjea> PMID:29100091
- Grhl2 (grainyhead like transcription factor 2): Grhl2<m1Nisw>/Grhl2<m1Nisw> PMID:21377456
- Gys1 (glycogen synthase 1, muscle): Gys1<Gt(OST33395)Lex>/Gys1<Gt(OST33395)Lex> PMID:15282316
- Hand2 (heart and neural crest derivatives expressed 2): Hand2<tm1Dsr>/Hand2<tm1Dsr> PMID:9171826
- Hey2 (hairy/enhancer-of-split related with YRPW motif 2): Hey2<tm1Mtc>/Hey2<tm1Mtc> PMID:16242143
- Hif1a (hypoxia inducible factor 1, alpha subunit): Hif1a<tm1Jhu>/Hif1a<tm1Jhu> PMID:9436976; Hif1a<tm1Pec>/Hif1a<tm1Pec> PMID:14659802
- Htr2b (5-hydroxytryptamine (serotonin) receptor 2B): Htr2b<tm1Lum>/Htr2b<tm1Lum> PMID:10944220
- Idua (iduronidase, alpha-L): Idua<tm1Efn>/Idua<tm1Efn> PMID:15979918
- Ift140 (intraflagellar transport 140): Ift140<cauli>/Ift140<cauli> PMID:24009529
- Igf2 (insulin-like growth factor 2): Igf2<tm1Rob>/Igf2<+> PMID:9389646
- Ighmbp2 (immunoglobulin mu DNA binding protein 2): Ighmbp2<nmd-2J>/Ighmbp2<nmd-2J> PMID:15069027
- Il6 (interleukin 6): Il6<tm1Kopf>/Il6<tm1Kopf> PMID:19234091
- Il6st (interleukin 6 signal transducer): Il6st<tm1Wme>/Il6st<tm1Wme> PMID:9815272
- Itgb8 (integrin beta 8): Itgb8<tm1Lfr>/Itgb8<tm1Lfr> PMID:12050137
- Jmjd6 (jumonji domain containing 6): Jmjd6<tm1Gbf>/Jmjd6<tm1Gbf> PMID:15615595
- Kidins220 (kinase D-interacting substrate 220): Kidins220<tm1.2Fces>/Kidins220<tm1.2Fces> PMID:22048155
- Lmod2 (leiomodin 2 (cardiac)): Lmod2<tm1(KOMP)Vlcg>/Lmod2<tm1(KOMP)Vlcg> PMID:26487682
- Ly6e (lymphocyte antigen 6 family member E): Ly6e<tm1Zmt>/Ly6e<tm1Zmt> PMID:11784869
- Mir145a (microRNA 145a): Mir145a<tm1Eno>/Mir145a<tm1Eno> PMID:19720868
- Mmachc (methylmalonic aciduria cblC type, with homocystinuria): Mmachc<tm1.1(NCOM)Mfgc>/Mmachc<tm1.1(NCOM)Mfgc> PMID:32941884
- Mrtfb (myocardin related transcription factor B): Mrtfb<em1Dsr>/Mrtfb<em1Dsr> PMID:31147515
- Myh10 (myosin, heavy polypeptide 10, non-muscle): Myh10<tm3Rsad>/Myh10<tm3Rsad> PMID:12893741; Myh10<ehc>/Myh10<ehc> PMID:29084269
- Myh6 (myosin, heavy polypeptide 6, cardiac muscle, alpha): Myh6<tm1Rbns>/Myh6<+> PMID:8878443
- Naca (nascent polypeptide-associated complex alpha polypeptide): Naca<tm1Dsr>/Naca<tm1Dsr> PMID:21071677
- Ncoa6 (nuclear receptor coactivator 6): Ncoa6<tm1.1Jkr>/Ncoa6<tm1.1Jkr> PMID:12446700
- Nkx2-5 (NK2 homeobox 5): Nkx2-5<tm4Rph>/Nkx2-5<tm4Rph> PMID:11073884; Nkx2-5<tm1.1Burg>/Nkx2-5<+> PMID:28302382; Nkx2-5<tm1.1Hkas>/Nkx2-5<+> PMID:25028484; 2 more
- Nos2 (nitric oxide synthase 2, inducible): Nos2<tm1Mrl>/Nos2<tm1Mrl> PMID:15821017; Nos2<tm1Lau>/Nos2<tm1Lau> PMID:11435211
- Nppb (natriuretic peptide type B): Nppb<tm1Yog>/Nppb<tm1Yog> PMID:10737768
- Nprl3 (nitrogen permease regulator-like 3): Nprl3<tm1.1Drhi>/Nprl3<tm1.1Drhi> PMID:22538705
- Nrg1 (neuregulin 1): Nrg1<tm1Cbm>/Nrg1<tm1Cbm> PMID:17336907
- Ntf3 (neurotrophin 3): Ntf3<tm1Par>/Ntf3<tm1Par> PMID:8841198
- Odad2 (outer dynein arm docking complex subunit 2): Odad2<b2b643Clo>/Odad2<b2b643Clo> PMID:23849778
- Ovol2 (ovo like zinc finger 2): Ovol2<tm1Sito>/Ovol2<tm1Sito> PMID:17573777
- Pik3cg (phosphatidylinositol-4,5-bisphosphate 3-kinase catalytic subunit gamma): Pik3cg<tm1Ehi>/Pik3cg<tm1Ehi> PMID:15294162
- Plin5 (perilipin 5): Plin5<tm1Tosu>/Plin5<tm1Tosu> PMID:22532565
- Plod2 (procollagen lysine, 2-oxoglutarate 5-dioxygenase 2): Plod2<em1Kaat>/Plod2<em1Kaat> PMID:30905411
- Pnpla2 (patatin-like phospholipase domain containing 2): Pnpla2<tm1Rze>/Pnpla2<tm1Rze> PMID:21857651
- Por (cytochrome p450 oxidoreductase): Por<tm1Cbk>/Por<tm1Cbk> PMID:11742006
- Prdm16 (PR domain containing 16): Prdm16<csp1>/Prdm16<csp1> PMID:20007998
- Ptcd2 (pentatricopeptide repeat domain 2): Ptcd2<Gt(RRF537)Byg>/Ptcd2<Gt(RRF537)Byg> PMID:18729827
- Rangrf (RAN guanine nucleotide release factor): Rangrf<tm1.1Tke>/Rangrf<tm1.1Tke> PMID:35533905
- Rap1gds1 (RAP1, GTP-GDP dissociation stimulator 1): Rap1gds1<tm1Ytk>/Rap1gds1<tm1Ytk> PMID:10793158
- Rb1cc1 (RB1-inducible coiled-coil 1): Rb1cc1<tm1.2Guan>/Rb1cc1<tm1.2Guan> PMID:17015619
- Rps6ka2 (ribosomal protein S6 kinase A2): Rps6ka2<tm1.1Mskf>/Rps6ka2<tm1.1Mskf> PMID:22997248
- Rtel1 (regulator of telomere elongation helicase 1): Rtel1<tm1Pml>/Rtel1<tm1Pml> PMID:15210109
- Rxra (retinoid X receptor alpha): Rxra<tm1Rev>/Rxra<+> PMID:8823298
- Scn5a (sodium channel, voltage-gated, type V, alpha): Scn5a<tm1Agrc>/Scn5a<tm1Agrc> PMID:11972032
- Scn8a (sodium channel, voltage-gated, type VIII, alpha): Scn8a<dmu>/Scn8a<dmu> PMID:11532991
- Sgcg (sarcoglycan, gamma (dystrophin-associated glycoprotein)): Sgcg<tm1Mcn>/Sgcg<tm1Mcn> PMID:9732288
- Sh3pxd2b (SH3 and PX domains 2B): Sh3pxd2b<Gt(GST_1527_E5)Lex>/Sh3pxd2b<Gt(GST_1527_E5)Lex> PMID:20137777
- Slc6a4 (solute carrier family 6 (neurotransmitter transporter, serotonin), member 4): Slc6a4<tm1Kpl>/Slc6a4<tm1Kpl> PMID:10841514
- Smad7 (SMAD family member 7): Smad7<tm1.1Shou>/Smad7<tm1.1Shou> PMID:18952608
- Sos1 (SOS Ras/Rac guanine nucleotide exchange factor 1): Sos1<tm1Dlb>/Sos1<tm1Dlb> PMID:9030684
- Sptbn1 (spectrin beta, non-erythrocytic 1): Sptbn1<tm1Mish>/Sptbn1<tm1Mish> PMID:12543979
- Ssr1 (signal sequence receptor, alpha): Ssr1<Gt(ble-lacZl)16Brr>/Ssr1<Gt(ble-lacZl)16Brr> PMID:17015483
- Tead1 (TEA domain family member 1): Tead1<Gt(ROSA5)Sor>/Tead1<Gt(ROSA5)Sor> PMID:7958896
- tga: tga/tga PMID:15548583
- Thbs1 (thrombospondin 1): Thbs1<tm1Hyn>/Thbs1<tm1Hyn> PMID:9657149
- Tlr2 (toll-like receptor 2): Tlr2<tm1Aki>/Tlr2<tm1Aki> PMID:14656915
- Tmem94 (transmembrane protein 94): Tmem94<em1Mcvm>/Tmem94<em1Mcvm> PMID:30526868
- Tsc2 (TSC complex subunit 2): Tsc2<tm1Tno>/Tsc2<tm1Tno> PMID:10096549
- Ttn (titin): Ttn<tm1.1Her>/Ttn<tm1.1Her> PMID:16702235
- Ywhae (tyrosine 3-monooxygenase/tryptophan 5-monooxygenase activation protein, epsilon polypeptide): Ywhae<tm1Awb>/Ywhae<tm1Awb> PMID:23071090
- Ywhaq (tyrosine 3-monooxygenase/tryptophan 5-monooxygenase activation protein theta): Ywhaq<Gt(RRR746)Byg>/Ywhaq<+> PMID:17145769
- Zfpm2 (zinc finger protein, multitype 2): Zfpm2<tm1Jml>/Zfpm2<tm1Jml> PMID:10888889
- Zic2 (zinc finger protein of the cerebellum 2): Zic2<iso>/Zic2<iso> PMID:29992973

Identifier: MP:0005294
Parent terms: is a abnormal heart morphology
Child terms with annotated genes: ventricular hypoplasia (114); abnormal interventricular septum morphology (390); abnormal heart right ventricle morphology (229); abnormal heart left ventricle morphology (413); abnormal interventricular groove morphology (7); dilated heart ventricle (149); abnormal heart ventricle outflow tract morphology (116); ventricular aneurysm (1); abnormal ventricle myocardium morphology (116); superior-inferior ventricles (10); abnormal heart ventricle shape (3); abnormal heart ventricle wall morphology (327); abnormal heart ventricle size (280)
